Gene set: Increased Liver Iron Level MP:0008807
Species: Mus musculus
Database: Enrichr library MGI Mammalian Phenotype Level 4 2024
Set type: genes associated with a phenotype
Resource: http://www.informatics.jax.org/

Genes (26):
- Add2 (adducin 2)
- Ank1 (ankyrin 1, erythroid)
- Bcs1l (BCS1 homolog, ubiquinol-cytochrome c reductase complex chaperone)
- Cckbr (cholecystokinin B receptor)
- Cp (ceruloplasmin)
- Epb41 (erythrocyte membrane protein band 4.1)
- Glmp (glycosylated lysosomal membrane protein)
- Hamp (hepcidin antimicrobial peptide)
- Hfe (homeostatic iron regulator)
- Hjv (hemojuvelin BMP co-receptor)
- Hk1 (hexokinase 1)
- Hyal2 (hyaluronoglucosaminidase 2)
- Ireb2 (iron responsive element binding protein 2)
- Klf1 (Kruppel-like transcription factor 1 (erythroid))
- Ltf (lactotransferrin)
- Ndfip2 (Nedd4 family interacting protein 2)
- Nfe2l2 (nuclear factor, erythroid derived 2, like 2)
- Prkag1 (protein kinase, AMP-activated, gamma 1 non-catalytic subunit)
- Slc11a2 (solute carrier family 11 (proton-coupled divalent metal ion transporters), member 2)
- Slc40a1 (solute carrier family 40 (iron-regulated transporter), member 1)
- Spta1 (spectrin alpha, erythrocytic 1)
- Steap3 (STEAP family member 3)
- Tet1 (tet methylcytosine dioxygenase 1)
- Tfr2 (transferrin receptor 2)
- THUMPD3-AS1
- Trib1 (tribbles pseudokinase 1)
